Organism: Schizosaccharomyces pombe
Source: PomBase single-locus phenotype annotations

Genes whose perturbation gives this phenotype (76):
- caf1 (CCR4-NOT core DEDD family RNase subunit Caf1): caf1delta (deletion, cell growth assay) PMID:19264558
- cdc13 (G2/M B-type cyclin Cdc13): cdc13-245 (amino_acid_mutation, Not assayed or wild type, cell growth assay) PMID:12023299
- chk1 (protein kinase Chk1): chk1delta (deletion, cell growth assay) PMID:25203555; chk1-r27d (unknown, Not assayed or wild type, cell growth assay) PMID:8036497
- crb2 (DNA repair protein): crb2-T215A,T235A (amino_acid_mutation, Not assayed or wild type, cell growth assay) PMID:24074952; crb2-T187A (amino_acid_mutation, Not assayed or wild type, cell growth assay) PMID:24074952; crb2-T235A (amino_acid_mutation, Not assayed or wild type, cell growth assay) PMID:24074952; 9 more
- csk1 (cyclin-dependent kinase-activating kinase Csk1): csk1delta (deletion, cell growth assay) PMID:18231579
- ctp1 (CtIP family endonuclease): ctp1-5A (amino_acid_mutation, Not assayed or wild type, cell growth assay) PMID:19804755; ctp1-R273A (amino_acid_mutation, Not assayed or wild type, cell growth assay) PMID:25580577; ctp1-deltaN60 (partial_amino_acid_deletion, Not assayed or wild type, cell growth assay) PMID:25580577; 15 more
- cut2 (securin cut2): cut2-EA2 (amino_acid_mutation, Not assayed or wild type, cell growth assay) PMID:15329725
- dbl2 (DNA recombination protein Dbl2): dbl2delta (deletion, cell growth assay) PMID:23628481
- ddb1 (protein Ddb1): ddb1delta (deletion, cell growth assay) PMID:12181326
- eso1 (mitotic cohesin N-acetyltransferase/DNA polymerase eta Eso1 fusion protein): eso1-G799D (amino_acid_mutation, Not assayed or wild type, cell growth assay) PMID:23050226
- gpi13 (pig-O family ethanolamine phosphate transferase): gpi13delta (deletion, cell growth assay) PMID:19264558
- hhp1 (serine/threonine protein kinase (CK1 family) Hhp1): hhp1::ura4+(nt544) (disruption, Null, cell growth assay) PMID:8026462
- hhp2 (serine/threonine protein kinase (CK1 family) Hhp2): hhp2::m-TN3-LEU2 (disruption, Null, cell growth assay) PMID:8026462
- hht1 (histone H3 h3.1): hht1-K56R (amino_acid_mutation, Not assayed or wild type, cell growth assay) PMID:17369611
- hht2 (histone H3 h3.2): hht2-K56R (amino_acid_mutation, Not assayed or wild type, cell growth assay) PMID:17369611
- hht3 (histone H3 h3.3): hht3-K56R (amino_acid_mutation, Not assayed or wild type, cell growth assay) PMID:17369611
- hus1 (checkpoint clamp complex protein Hus1): hus1delta (deletion, cell growth assay) PMID:19264558
- hus5 (small ubiquitin-like modifier-conjugating enzyme Hus5): hus5.17 (nucleotide_mutation, Not assayed or wild type, cell growth assay) PMID:12597774; hus5.62 (amino_acid_mutation, Not assayed or wild type, cell growth assay) PMID:7768995; hus5.62 (amino_acid_mutation, Not assayed or wild type, cell growth assay) PMID:12597774
- mcl1 (DNA polymerase alpha accessory factor Mcl1): mcl1-1 (partial_amino_acid_deletion, Not assayed or wild type, cell growth assay) PMID:12455694
- mdb1 (BRCT domain protein Mdb1): mdb1+ (wild_type, Overexpression, cell growth assay) PMID:24806815
- mep33 (translation machinery associated protein Mep33): mep33delta (deletion, cell growth assay) PMID:19264558
- met6 (homoserine O-acetyltransferase Met6): met6delta (deletion, cell growth assay) PMID:19264558
- mhf2 (FANCM-MHF complex subunit Mhf2): mhf2delta (deletion, cell growth assay) PMID:19264558
- mre11 (Mre11 nuclease): mre11-D65N (amino_acid_mutation, Not assayed or wild type, cell growth assay) PMID:19150433; mre11-D65N (amino_acid_mutation, Not assayed or wild type, cell growth assay) PMID:9826747; mre11-D65N (amino_acid_mutation, Not assayed or wild type, cell growth assay) PMID:19211838; 28 more
- mto1 (gamma tubulin complex linker Mto1): mto1delta (deletion, cell growth assay) PMID:31483748
- mus81 (Holliday junction resolvase subunit Mus81): mus81delta (deletion, cell growth assay) PMID:17307401
- nbs1 (Mre11 complex BRCT domain subunit Nbs1): nbs1-delta-FHA (partial_amino_acid_deletion, Knockdown, cell growth assay) PMID:19804755; nbs1delta (deletion, cell growth assay) PMID:18378696; nbs1delta (deletion, cell growth assay) PMID:19804755; 13 more
- not3 (CCR4-Not complex subunit Not3/5): not3delta (deletion, cell growth assay) PMID:23050226
- nse1 (Smc5-6 complex ubiquitin-protein ligase E3 subunit Nse1): nse1-1 (unknown, Not assayed or wild type, cell growth assay) PMID:12966087
- nse2 (Smc5-6 complex non-SMC SUMO ligase subunit Nse2): nse2-1 (unknown, Not assayed or wild type, cell growth assay) PMID:12966087
- nse3 (Smc5-6 complex non-SMC MAGE family subunit Nse3): nse3-1 (unknown, Not assayed or wild type, cell growth assay) PMID:15331764
- nse5 (Smc5-6 complex non-SMC subunit Nse5): nse5delta (deletion, cell growth assay) PMID:19264558
- nse6 (Smc5-6 complex non-SMC subunit Nse6): nse6delta (deletion, cell growth assay) PMID:19264558
- pcn1 (DNA polymerase delta processivity factor): pcn1-3 (amino_acid_mutation, Not assayed or wild type, cell growth assay) PMID:9563836; pcn1-15 (amino_acid_mutation, Not assayed or wild type, cell growth assay) PMID:9563836
- pdp1 (PWWP domain protein Pdp1): pdp1delta (deletion, cell growth assay) PMID:19250904
- pds5 (sister chromatid cohesion factor Pds5): pds5delta (deletion, cell growth assay) PMID:19264558; pds5delta (deletion, cell growth assay) PMID:23050226
- pnk1 (DNA kinase/phosphatase Pnk1): pnk1-D74A (amino_acid_mutation, Not assayed or wild type, cell growth assay) PMID:22748672; pnk1delta (deletion, cell growth assay) PMID:19264558; pnk1delta (deletion, cell growth assay) PMID:11729194; 1 more
- pop2 (F-box/WD repeat protein Pop2): pop2delta (deletion, cell growth assay) PMID:19264558
- pxd1 (protein Pdx1): pxd1delta (deletion, cell growth assay) PMID:25203555
- rad1 (checkpoint clamp complex protein Rad1): rad1-1 (unknown, Not assayed or wild type, cell growth assay) PMID:166019; rad1-1 (unknown, Not assayed or wild type, cell growth assay) PMID:1563349; rad1::ura4 (disruption, Not assayed or wild type, cell growth assay) PMID:9716408; 2 more
- rad15 (transcription factor TFIIH complex subunit Rad15): rad15-P (amino_acid_mutation, Not assayed or wild type, cell growth assay) PMID:166019; rad15.P (unknown, cell growth assay) PMID:1319571
- rad16 (DNA repair endonuclease XPF): rad10-198 (nucleotide_mutation, Not assayed or wild type, cell growth assay) PMID:166019; rad20-M25 (nucleotide_mutation, Not assayed or wild type, cell growth assay) PMID:166019; rad16-U (partial_amino_acid_deletion, Not assayed or wild type, cell growth assay) PMID:166019; 2 more
- rad17 (RFC-like checkpoint protein Rad17): rad17delta (deletion, cell growth assay) PMID:19264558; rad17delta (deletion, cell growth assay) PMID:10683155; rad17delta (deletion, cell growth assay) PMID:8846774; 6 more
- rad21 (mitotic cohesin complex non-SMC subunit Rad21): rad21-45 (amino_acid_mutation, Not assayed or wild type, cell growth assay) PMID:166019; rad21-45 (amino_acid_mutation, Not assayed or wild type, cell growth assay) PMID:11726502; rad21-45 (amino_acid_mutation, Not assayed or wild type, cell growth assay) PMID:1480481
- rad24 (14-3-3 protein Rad24): rad24delta (deletion, cell growth assay) PMID:8036497
- rad26 (ATR checkpoint kinase regulatory subunit Rad26): rad26delta (deletion, cell growth assay) PMID:19264558; rad26delta (deletion, cell growth assay) PMID:7768995; rad26+ (wild_type, Knockdown, cell growth assay) PMID:10559981
- rad3 (ATR checkpoint kinase Rad3): rad3-D2249E (amino_acid_mutation, Not assayed or wild type, cell growth assay) PMID:8978690; rad3-D2249E (amino_acid_mutation, Overexpression, cell growth assay) PMID:8978690; rad3delta (deletion, cell growth assay) PMID:19264558; 12 more
- rad31 (E1 ubiquitin-activating protein Rad31): rad31-1 (unknown, Not assayed or wild type, cell growth assay) PMID:9092625
- rad4 (BRCT domain protein Rad4): rad4-ts (unknown, Not assayed or wild type, cell growth assay) PMID:977546; rad4-116 (amino_acid_mutation, Not assayed or wild type, cell growth assay) PMID:1762905; rad4-116 (amino_acid_mutation, Not assayed or wild type, cell growth assay) PMID:8343962; 2 more
- rad50 (DNA repair protein Rad50): rad50S (amino_acid_mutation, Not assayed or wild type, cell growth assay) PMID:19150433; rad50-C1G (amino_acid_mutation, Not assayed or wild type, cell growth assay) PMID:30104346; rad50-K1187E (amino_acid_mutation, Not assayed or wild type, cell growth assay) PMID:21441914; 11 more
- rad51 (RecA family recombinase RAD51): rad51delta (deletion, cell growth assay) PMID:19264558; rad51delta (deletion, cell growth assay) PMID:18378696; rad51delta (deletion, cell growth assay) PMID:11104907; 10 more
- rad52 (DNA recombination mediator Rad52 (previously Rad22)): rad52delta (deletion, cell growth assay) PMID:11104907; rad52delta (deletion, cell growth assay) PMID:11726502; rad52delta (deletion, cell growth assay) PMID:17307401; 2 more
- rad54 (DNA repair protein): rad54delta (deletion, cell growth assay) PMID:18231579; rad54delta (deletion, cell growth assay) PMID:11226171; rad54delta (deletion, cell growth assay) PMID:8834792
- rad55 (DNA recombination mediator, RecA family ATPase Rad55/Rhp55): rad55delta (deletion, cell growth assay) PMID:19264558; rad55delta (deletion, cell growth assay) PMID:11726502; rad55delta (deletion, cell growth assay) PMID:10430583; 2 more
- rad60 (DNA repair protein, SUMO-related Rad60): rad60-1 (unknown, Not assayed or wild type, cell growth assay) PMID:18769921
- rad8 (ATP-dependent chromatin remodeller/ubiquitin-protein ligase E3 Rad8): rad8-190 (unknown, Not assayed or wild type, cell growth assay) PMID:166019; rad8-190 (unknown, Not assayed or wild type, cell growth assay) PMID:8290359; rad8delta (deletion, cell growth assay) PMID:8290359
- rad9 (checkpoint clamp complex protein Rad9): rad9-S1 (amino_acid_mutation, Not assayed or wild type, cell growth assay) PMID:11058134; rad9-192 (unknown, Not assayed or wild type, cell growth assay) PMID:166019; rad9delta (deletion, cell growth assay) PMID:19264558; 12 more
- rfc3 (DNA replication factor C complex subunit Rfc3): rfc3-1 (amino_acid_mutation, Not assayed or wild type, cell growth assay) PMID:10588638
- rhp14 (DNA repair protein): rhp14delta (deletion, cell growth assay) PMID:25203555
- rhp6 (ubiquitin-conjugating enzyme E2 2): rad6-165 (unknown, Not assayed or wild type, cell growth assay) PMID:166019
- rlp1 (RecA family ATPase Rlp1): rlp1delta (deletion, cell growth assay) PMID:15336631
- rox3 (mediator complex subunit Med19): rox3delta (deletion, cell growth assay) PMID:23050226
- rqh1 (RecQ type DNA helicase Rqh1): rad12-502 (amino_acid_mutation, Not assayed or wild type, cell growth assay) PMID:12724426; rqh1delta (deletion, cell growth assay) PMID:12023299; rqh1delta (deletion, cell growth assay) PMID:18769921; 3 more
- rtt109 (histone lysine acetyltransferase Rtt109): rtt109delta (deletion, cell growth assay) PMID:17369611
- set9 (histone lysine H4-K20 methyltransferase Set9): set9delta (deletion, cell growth assay) PMID:19250904
- sfr1 (DNA recombination mediator Sfr1): sfr1delta (deletion, cell growth assay) PMID:18769921
- smc6 (Smc5-6 complex SMC P-loop ATPase subunit Smc6): rad18-X (unknown, Not assayed or wild type, cell growth assay) PMID:166019; rad18-X (unknown, Not assayed or wild type, cell growth assay) PMID:8524274; smc6-74 (amino_acid_mutation, Not assayed or wild type, cell growth assay) PMID:18769921
- spt2 (histone H3-H4 chaperone Spt2): spt2delta (deletion, cell growth assay) PMID:23050226
- ssb1 (DNA replication factor A subunit Ssb1): rad11-D223Y (amino_acid_mutation, Not assayed or wild type, cell growth assay) PMID:14654689; rad11-404 (unknown, Not assayed or wild type, cell growth assay) PMID:166019
- ssb3 (DNA replication factor A subunit Ssb3): ssb3delta (deletion, cell growth assay) PMID:20885790
- sty1 (mitogen-activated protein kinase Sty1): sty1delta (deletion, cell growth assay) PMID:8557102
- swi10 (DNA repair endonuclease non-catalytic (ERCC1) subunit Swi10): swi10-154 (nucleotide_mutation, Not assayed or wild type, cell growth assay) PMID:8621070; swi10delta (deletion, cell growth assay) PMID:25203555; rad23-1 (partial_amino_acid_deletion, Not assayed or wild type, cell growth assay) PMID:8621070; 2 more
- swi5 (protein Swi5): swi5- (unknown, Not assayed or wild type, cell growth assay) PMID:2598273
- ubi1 (ubiquitin-60S ribosomal protein L40 fusion protein): ubi1delta (deletion, cell growth assay) PMID:19264558
- wee1 (protein kinase Wee1): wee1-50 (amino_acid_mutation, Not assayed or wild type, cell growth assay) PMID:1549179
- wis1 (mitogen-activated protein kinase kinase Wis1): wis1delta (deletion, cell growth assay) PMID:8557102

Further genes annotated to more specific terms (134):
- acb1 (acyl-coenzyme A binding protein)
- acl4 (protein acl4)
- ada2 (SAGA complex subunit Ada2)
- apn2 (DNA-(apurinic or apyrimidinic site) lyase APN2)
- arf6 (ADP-ribosylation factor-like protein Arf6)
- brc1 (BRCT domain protein Brc1)
- brl2 (histone H2B-K119 ubiquitin ligase complex (HULC) subunit, ubiquitin-protein ligase E3 Brl2)
- caa1 (aspartate aminotransferase)
- ccs1 (superoxide dismutase Cu chaperone Ccs1)
- cds1 (replication checkpoint kinase cds1)
- ckk2 (calcium/calmodulin-dependent (CaMKK) protein kinase kinase Ckk2/Ppk34)
- cox19 (Cu chaperone)
- cph1 (Clr6 histone deacetylase-associated PHD protein-1 Cph1)
- ctr4 (Cu(2+) transporter complex subunit Ctr4)
- cyp9 (cyclophilin family peptidyl-prolyl cis-trans isomerase Cyp9)
- dad1 (DASH complex subunit Dad1)
- dcd1 (deoxycytidylate deaminase)
- dcn1 (neddylation protein Dcn1)
- dhm2 (protein dhm2)
- dre4 (splicing-associated factor Dre4)
- dsc1 (ubiquitin-protein ligase E3)
- dsc3 (protein dsc3)
- dsc4 (DSC E3 ubiquitin ligase complex subunit Dsc4)
- duo1 (DASH complex subunit Duo1)
- elf1 (AAA family ATPase Elf1)
- est1 (telomerase regulator Est1)
- exo1 (exonuclease I Exo1)
- frp1 (Fe(3+)-chelate reductase Frp1)
- gap1 (GTPase-activating protein Gap1)
- ght5 (plasma membrane high-affinity glucose/fructose:proton symporter Ght5)
- gsk31 (serine/threonine protein kinase Gsk31)
- his1 (ATP phosphoribosyltransferase)
- hpz2 (zf PARP type zinc finger protein Hpz2)
- hrr1 (helicase Hrr1)
- hst4 (histone deacetylase, Sirtuin family, NAD-dependent Hst4)
- iec1 (Ino80 complex subunit Iec1)
- ime4 (mRNA (2'-O-methyladenosine-N(6)-)-methyltransferase)
- kgd2 (dihydrolipoyllysine-residue succinyltransferase)
- lig4 (DNA repair ligase Lig4)
- mak3 (phosphorelay sensor kinase Mak3)
- mas5 (DNAJ domain-containing protein Mas5)
- mbx1 (DNA-binding transcription factor, MADS-box Mbx1)
- med1 (mediator complex subunit Med1)
- med13 (mediator complex subunit Med13)
- med18 (mediator complex subunit Med18)
- met16 (phosphoadenylyl-sulfate reductase (thioredoxin))
- mhf1 (protein mhf1)
- mpr1 (histidine-containing response regulator phosphotransferase Mpr1)
- mrc1 (claspin)
- mrpl50 (protein Mrpl50)
- mug8 (protein mug8)
- mus7 (DNA repair protein Mus7/Mms22)
- myo52 (myosin type V)
- nrl1 (NRDE-2 family protein)
- nrm1 (protein nrm1)
- nup60 (nucleoporin Nup60)
- pdk1 (serine/threonine protein kinase Ppk21/Pdk1)
- pfd2 (prefoldin subunit 2)
- pgl1 (6-phosphogluconolactonase)
- phb2 (prohibitin Phb2)
- pit1 (serine/threonine protein kinase Pit1)
- pku70 (Ku domain protein Pku70)
- pli1 (SUMO E3 ligase Pli1)
- pof15 (F-box protein)
- ppk18 (serine/threonine protein kinase Ppk18)
- prf1 (RNA polymerase II-associated Paf1 complex protein)
- pro2 (glutamate 5-kinase)
- prz1 (calcineurin-responsive transcription factor Prz1)
- ptc2 (serine/threonine protein phosphatase PP2C catalytic subunit Ptc2)
- pub1 (HECT-type ubiquitin-protein ligase E3 Pub1)
- puf1 (RNA-binding protein)
- qcr8 (ubiquinol--cytochrome-c reductase subunit Qcr8)
- qtr1 (queuine tRNA-ribosyltransferase)
- rad2 (FEN-1 endonuclease Rad2)
- rdl1 (RAD51D-like protein 1)
- rep2 (transcriptional activator MBF subunit Rep2)
- rhp18 (postreplication repair E3 ubiquitin-protein ligase)
- rpl1002 (60S ribosomal protein L10)
- rpl1201 (60S ribosomal protein uL11)
- rpl1702 (60S ribosomal protein uL22)
- rpl2002 (60S ribosomal protein eL20)
- rpl2102 (60S ribosomal protein eL21)
- rpl2301 (60S ribosomal protein L23)
- rpl2702 (60S ribosomal protein eL27)
- rpl2801 (60S ribosomal protein uL15)
- rpl2802 (60S ribosomal protein uL15)
- rpl3202 (60S ribosomal protein eL32)
- rpl3601 (60S ribosomal protein L36)
- rpl3703 (60S ribosomal protein eL37)
- rpl4301 (60S ribosomal protein eL43)
- rpp101 (ribosomal protein P1)
- rpp102 (ribosomal protein P1)
- rpp103 (ribosomal protein P1)
- rps1201 (40S ribosomal protein eS12)
- rps1502 (40S ribosomal protein uS19)
- rps1701 (40S ribosomal protein eS17)
- rps23 (40S ribosomal protein uS12)
- rps602 (40S ribosomal protein eS6)
- rps801 (40S ribosomal protein eS8)
- sec28 (coatomer epsilon subunit protein)
- sep1 (DNA-binding forkhead transcription factor Sep1)
- sfh1 (RSC complex subunit Sfh1)
- sil1 (protein Sil1)
- siw14 (inositol pyrophosphatase Siw14)
- SPOM_SPAC186.07C (hydroxyacid dehydrogenase)
- SPOM_SPAC1F12.10C (NADPH-hemoprotein reductase)
- SPOM_SPAC27E2.11C (Schizosaccharomyces specific protein)
- SPOM_SPAP8A3.07C (phospho-2-dehydro-3-deoxyheptonate aldolase)
- SPOM_SPBC12C2.01C (uncharacterized protein)
- SPOM_SPBC1604.03C (uncharacterized protein)
- SPOM_SPBC17A3.05C (J domain-containing protein)
- SPOM_SPBC18E5.10 (Fe-sulfur cluster assembly protein)
- SPOM_SPBC36.11 (uncharacterized protein)
- SPOM_SPBC3H7.05C (uncharacterized protein)
- SPOM_SPBC557.02C (uncharacterized protein)
- SPOM_SPBC56F2.05C (transcription factor)
- SPOM_SPCC18.17C (proteasome non-ATPase regulatory subunit)
- SPOM_SPCC594.04C (steroid oxidoreductase superfamily protein)
- srs2 (UvrD subfamily ATP-dependent DNA helicase)
- ssu72 (RNA polymerase II CTD phosphatase Ssu72)
- sti1 (chaperone activator Sti1)
- sur2 (sphingosine hydroxylase/sphingolipid delta-4 desaturase Sur2)
- swd22 (Set1C-histone-H3K4 methyltransferase complex subunit Swd2)
- syt22 (guanyl-nucleotide exchange factor)
- tea2 (kinesin family plus-end directed microtubule motor Tea2)
- tip1 (CLIP170 family protein Tip1)
- toe1 (protein toe1)
- tos4 (transcription factor)
- tsr401 (20S rRNA accumulation protein 4)
- ubx2 (UBX domain protein Ubx2)
- uge1 (UDP-glucose 4-epimerase Uge1)
- vip1 (RNA-binding protein Vip1)
- yox1 (MBF complex corepressor Yox1)
- ypa1 (type 2A protein phosphatase regulator)

Phenotype: sensitive to ionizing radiation during vegetative growth
A cell phenotype observed in the vegetative growth phase of the life cycle in which cells show increased sensitivity to ionizing radiation.
Identifier: FYPO:0000267
Synonyms: decreased vegetative cell population growth during cellular response to ionizing radiation; hypersensitive to ionizing radiation during vegetative growth; sensitive to IR during vegetative growth
Parent terms: is a sensitive to stress during vegetative growth
Child terms with annotated genes: sensitive to ionizing radiation during mitotic G1 phase (2); sensitive to X-rays during vegetative growth (153)
